Disease: spondyloperipheral dysplasia
Species: Rattus norvegicus
Database: Alliance of Genome Resources disease annotations
Description: An osteochondrodysplasia characterized by platyspondyly, brachydactyly type E changes, bilateral short ulnae, and mild short stature that has material basis in heterozygous mutation in the COL2A1 gene on chromosome 12q13.11.
Identifier: DOID:0112195
Synonyms: familial spondyloepiphyseal dysplasia; spondyloperipheral dysplasia, short ulna; spondyloperipheral dysplasia-short ulna syndrome; spondyloperipheral dysplasia with short ulna
Parent terms: is a autosomal dominant disease; is a osteochondrodysplasia
Evidence codes: IEA electronic annotation

Associated genes (1):
- Col2a1 (collagen type II alpha 1 chain): implicated via orthology, IEA based on COL2A1 (Hsa)
